Organism: Homo sapiens
Source: Enrichr library lncHUB lncRNA Co-Expression
Set type: genes whose expression correlates most with the named gene across public RNA-seq samples
Resource: https://amp.pharm.mssm.edu/lnchub/

Genes (100):
ACAP1, ACSF3, ADA, ADAMTS17, APBB1IP, ARL5C, ARPP21, ATP6AP1L, BCL11B, BHLHE23, BMF, C12orf42, C17orf67, C22orf31, CARMIL2, CBFA2T3, CCL25, CCR9, CD1A, CD1B, CD1C, CD1D, CD1E, CD2, CD247,
CD3D, CD3E, CD3G, CD7, CD8A, CD8B, CD8B2, CD99, CDKN2D, CEP128, DEF6, DGKA, DNTT, E2F2, ELOVL4, FAM240C, FBXL12, FOXR1, GMFG, GRAP2, H1-10, HMGB2, HMHB1, ITK, LAT,
LCK, LEF1, LTB, MTA3, MTRFR, MZB1, NAT14, NEIL3, NEURL2, NFATC3, OR10R2, OR10T2, OXCT2, PITHD1, PITPNM2, PPP2R3B, PRMT7, PSMB11, PTCRA, PTPRCAP, PVRIG, RAG1, RAG2, RNASEH2B, SASH3,
SEPTIN1, SH2D1A, SH3TC1, SIT1, SLA, SLAMF1, SLCO5A1, SMPD3, STAG3, STMN1, TBATA, TBC1D10C, TCF7, TESPA1, TFDP2, THEMIS, TMEM131L, TMEM275, TMIGD2, TRAF3IP3, TRAT1, UBASH3A, UHRF1, USP20, ZAP70

Gene list: LINC01120
